# mitotic spindle microtubule

Organism: Nakaseomyces glabratus CBS 138
Source: Gene Ontology annotations
Aspect: cellular component
Evidence codes: IEA electronic annotation

Any microtubule that is part of a mitotic spindle; anchored at one spindle pole.

Genes annotated directly (2):
- CAGL0J01089g: located in, IEA
- CAGL0M07898g: located in, IEA

Further genes annotated to more specific terms (1):
KAR3

Identifier: GO:1990498
Parent terms: is a spindle microtubule; part of mitotic spindle
Child terms with annotated genes: mitotic spindle polar microtubule (1)
